# endosome to lysosome transport of low-density lipoprotein particle

Organism: Homo sapiens
Source: Gene Ontology annotations
Aspect: biological process
Evidence codes: IEA electronic annotation; IMP mutant phenotype; ISS sequence or structural similarity

The directed movement of low-density lipoprotein particle from endosomes to lysosomes.

Genes annotated directly (2):
- ARL8B (ARF like GTPase 8B): involved in, IMP PMID:21802320
- TPCN2 (two pore segment channel 2): involved in, ISS; IEA

Identifier: GO:0090117
Synonyms: endosome to lysosome transport of LDL
Parent terms: is a endosome to lysosome transport; is a vesicle-mediated cholesterol transport
